Organism: Homo sapiens
Source: miEAA, miRWalk GO mature

microRNAs (17):
- hsa-miR-1-3p
- hsa-miR-149-5p
- hsa-miR-155-5p
- hsa-miR-186-5p
- hsa-miR-192-5p
- hsa-miR-193b-3p
- hsa-miR-215-5p
- hsa-miR-24-3p
- hsa-miR-26a-5p
- hsa-miR-26b-5p
- hsa-miR-27b-3p
- hsa-miR-30a-5p
- hsa-miR-30c-5p
- hsa-miR-3200-3p
- hsa-miR-877-3p
- hsa-miR-92a-3p
- hsa-miR-941

microRNA set: GO0031465 cul4b ring ubiquitin ligase complex
